# NETO2 (neuropilin and tolloid like 2)

Organism: Homo sapiens
Source: ChIP-Atlas target genes
Method: ChIP-seq peaks within 1 kb of the transcription start site, averaged over public experiments; at most 1,000 genes are listed

Genes ranked by mean peak score (1000):
CNOT6, F2RL3, SLC35E2A, SLC35E2B, USP15, POR, MRPL34, POLG, MRPS24, PIP4K2B, DNMT1, CUL2, ADORA2A, MYO9B, HAUS8, DPP9, AKIRIN1, UBA1, PTOV1, IQCH, AAGAB, CENPE, PNN, TACC1, UIMC1,
ULK4, ARHGAP4, RPL35, ARPC5L, NDST2, MTMR14, TAF15, SNAP29, PI4KA, KRTAP16-1, TSPAN32, C11orf21, PARK7, PRDM10, RMND5A, UBE2A, HDAC1, RNF103-CHMP3, PRKDC, MCM4, SELENOH, DOT1L, ANKRD13A, ANPEP, PRR19,
PAFAH1B3, LST1, TRPM2, ANKRD12, ARHGEF18, PPIB, LANCL2, OXR1, ZNF335, LAPTM5, FANCI, MBLAC1, H6PD, MIA3, RNF149, PRKCI, CBFA2T3, FAM43A, MAP1LC3B2, OCSTAMP, FIGNL2, RPL22, SETD5, LIN54, NBEAL2,
MPG, BPI, NIBAN3, TLR9, COXFA4, CEP63, ANAPC13, PRR3, RAVER1, FCHSD2, PI16, UCKL1, PTCD2, MRPS27, KCTD2, ATP5PD, TBC1D17, AKT1S1, ALDH3B1, ANKRD17, UBA6, LHX2, TYROBP, PKNOX1, UQCRQ,
SH3BP2, GDF9, LUZP1, OGA, MFAP4, ARSG, WASL, MRPS11, MRPL46, LCE3A, PHRF1, GNL1, SPATC1, SIGMAR1, RPS6KA1, ERLIN2, SH3TC1, ZFAND3, GNB2, NPAS4, ARID5A, MYO1G, UTP18, MBTD1, LNPEP,
SYCE2, PIF1, STOM, ADGRE2, PRDM1, SYN1, GBA1, QRICH1, RHBDD3, EWSR1, ARAF, UXS1, MGAT1, RAP1GAP2, HCK, FOSL1, HHIPL1, CCDC85C, LUC7L2, FMC1-LUC7L2, FMC1, SOD2, PEX39, HDAC2, S100A2,
HYLS1, P2RX1, MAD1L1, RPL19, DIAPH1, FAM110A, RGL4, TRAPPC9, STAT5A, GPR108, STEEP1, HELZ2, TRABD, PRRT1, PPT2, UHRF2, PLEK, REPIN1, KAZALD1, SPATC1L, SEPTIN6, IDH2, ARHGAP25, MYL12A, ITGA4,
SIRPB2, RAB4B, IL21R, BANP, RASSF2, LAIR1, PTP4A2, STYK1, GPT2, NOP14, GRK4, DBP, GPR68, WDR73, PHF12, MADD, PSD4, RTN3, MOCS3, DPM1, MAP2K2, PRCP, DDIAS, CPXM1, CCL4L2,
PER2, AFF1, NAA38, IFT52, CYB5D1, UQCRC2, CCER2, C3orf86P, SRSF10, RFESD, HEXIM1, FBXW7, SNX16, PLS1, MATCAP2, SMARCAL1, TBL1X, FGFR1, SS18, SMC1A, RIBC1, NFKBID, MAST4, HCST, CALR,
RAB27B, STXBP4, COX11, CYP2W1, PRELID3A, ITGA2B, PPP4R3B, PRKAG2, GZF1, CXCL8, CSNK2A1, STYXL1, TUBGCP5, IREB2, CSRNP1, DBNDD1, SLC22A4, PAXBP1, DENR, EID1, LRFN4, RPL10A, PPCDC, MEF2C, ODAD1,
LAX1, IL17RE, CD1A, OGG1, SIGLEC6, CHST11, VPS13A, DENND4B, CCDC88A, MCEMP1, USP54, SLC26A11, SGSH, OSM, MDC1, RAD23A, IL16, SREK1IP1, CWC27, SIRPB1, MRPL38, PHF7, BAP1, ZNF639, NR6A1,
WASHC2C, PRPF40A, ARL6IP6, RLF, UQCRH, NCF4, LRRC41, TRMT61B, PPP1R13L, POLR1G, DYNC1I2, CDK12, IFRD2, TMEM115, FAM20B, ZNF277, DOCK4, TM6SF1, UFSP2, TIMM17B, PQBP1, ARF3, TRAPPC3, RAB35, LSG1,
EVL, TPM3, PRKCB, PPP1CB, ROBO1, CWC25, BBS2, LOC100421372, HSPA14, GET3, CDNF, ZDHHC5, AIM2, YJU2, SPPL2B, LSM7, FRA10AC1, OXNAD1, DPH3, APOLD1, PARVG, CTTN, PSTPIP1, AFTPH, LTB4R,
PPP1R11, TRAF3IP3, MORF4L1, PUF60, CDT1, BIN2, RALY, CCPG1, PIERCE2, RASSF5, CLIC4, CCL4, SKA3, MRPL57, EHD1, UCHL3, PDXDC1, COMMD6, FUNDC2, SDE2, RNF125, ARHGEF10L, PPP6R1, HEMK2, FAM156A,
RFWD3, POLA2, LRPPRC, RRP1, CAPS2, IQGAP2, BCL9, COPS5, RAC2, PEAK3, DNM2, VPS45, DNAAF3, MTO1, NUDT7, MINDY2, EIF3B, TSC22D4, SUGP2, CSK, ARMC6, APBB1IP, C20orf203, ATP6V0C, COPB2,
MRPL24, SMG6, PLCXD2, CNOT10, ZNG1E, ZNG1C, SIPA1, FBXO46, NIBAN2, RIMBP3C, RIMBP3B, DTX2, LAMP1, FUT7, ATP6V1C1, TBC1D2B, CENPN, CHD1L, TJP3, PDE8A, CARD9, ADGRE5, BCL2L2-PABPN1, BCL2L2, SEPTIN9,
LTC4S, DNAJA3, C1orf159, CCT5, ATPSCKMT, ARMC5, RUSC2, ZNF219, TRMT6, MCM8, TATDN2, SEPTIN11, THUMPD3, TCEA2, VAMP8, KBTBD6, CCNB3, RAB28, RASGRP3, SLC39A6, NUDT3, DBI, C2orf76, CDH17, SPN,
DHTKD1, NOTCH2NLC, PPFIA3, KRTAP5-9, C19orf73, RBBP6, MPO, MCM7, ZNG1F, AP4M1, GCSAML, NDUFS7, DENND2D, LCMT2, MAPDA, CATSPERQ, SPDYE14, SPDYE10, HYAL2, PPP6C, ARRDC3, ZNF451, ACOX2, RASSF1, FKBP1A,
WDFY4, STK32C, PRCC, POLRMT, LRRC27, SV2A, MAP3K9, TRNAU1AP, MAP3K8, SNX17, EIF2B4, CXCR3, SLX4IP, DMXL2, DNAJC14, BEND6, SLC1A4, RPS28, NDUFA7, DOK4, ABHD16A, SRPK1, ICAM1, STAT1, DFFA,
PLEKHA8, IRF5, GCLC, ATP6V0B, NOTCH2NLB, MPHOSPH6, LAMB3, ZZZ3, SYVN1, XPO5, USP9X, SMARCD2, POLH, KCNAB2, GRIPAP1, AP2B1, GPAT4, PSMD4, PPM1L, NAPB, GXYLT1, ATP2A3, DNAJC27, GIPC1, BICD2,
XAGE1B, XAGE1A, ASH1L, RAB5C, HHEX, RFX1, PPP5D1P, ITGAL, CALM3, NOTCH2, MAN1B1, ANTKMT, USB1, CD33, ACBD6, SERTAD3, BCL6, BAG2, DHDDS, CDCA7L, SLC67A1, SSNA1, ANAPC2, P2RX7, GBE1,
GAPT, WIPI2, SPRTN, PAFAH2, EXOC8, SVIP, SEPTIN7, PMVK, PDIK1L, RFX2, TIMM9, KIAA0586, GHRL, DYNC2I1, RPN2, PDE7A, MROH8, NDC80, METTL4, UBE2L3, TMEM127, DUT, CIAO1, CDC5L, ORAI3,
MAOA, ARHGAP22, WT1, RFC5, ANKRD13D, RTTN, IQCN, CHMP3, MYBPH, BTRC, CHLSN, WDR13, MGRN1, CYB561, PREB, WWOX, SGMS1, CENPC, CC2D1A, BRME1, ST3GAL2, AIRIM, ZSCAN31, UFD1, CDC45,
TTC33, PIK3R3, ZBTB2, ATP2B1, FSIP1, ZNF628, SUCO, CLN8, FUZ, INTS4, WDTC1, SERPINI1, PDCD10, TSLIG3A, ETS2, ZBTB12, TNFSF4, SUGP1, MAU2, CNP, TIPE2, MISP3, LRCH4, FBXO24, DOHH,
DLX2, ZMYM3, TOMM5, NADK, TGIF1, SLC39A13, RUBCNL, RPS11, KDSR, ADI1, CLDN12, RAB33A, DCAF1, UPF3A, TIMM13, SSX2IP, ABCA3, SCNM1, LYSMD1, PLAUR, ADGRG5, ZCCHC3, RNF166, DDX49, COPE,
CD164, AOAH, ZNF101, SIRT4, POLR2E, CTDP1, WASF1, TMEM123, RIMBP3, FOXP1, CDC40, PPP1R16B, MLST8, CFAP20, PRMT1, POLI, FBXL19, FBXL14, P2RY6, SLC37A4, NCOA3, CCDC86, TRAF2, SPRYD3, TNFRSF14,
SPATA17, OPA1, GPATCH2, DEF6, BZW2, ANKMY2, ZNF554, SH3YL1, ACP1, SLC45A4, RFX8, PTCD3, POLR1A, AP2M1, IFI16, GNAS, EXOSC6, EED, ODC1, NOTCH2NLA, TIPIN, E2F6, ZNF703, TMED4, PALB2,
DCTN5, SLC9B1, OSBPL3, C21orf91, OR1E2, TSPAN4, POLR2L, ACTB, SP2, OSBPL8, H2AC19, H2AC18, FKBPL, KPNA3, CAMP, PYGO2, PAN2, LOC101928120, ERI1, RBPJ, CDIPT, ATF7-NPFF, ATF7, WRAP53, TP53,
PIKFYVE, CDKN2A, C15orf62, RITA1, KRI1, INTS10, DDX54, CPA3, VPS28, SYTL3, CEP350, CD244, NXT1, COP1, CFLAR, CCM2, BRAT1, ASXL1, ADCY7, RNF220, WDR45, SRI, ORMDL3, NDUFB2, ATP5PO,
WFDC3, SIGLECL1, DNTTIP1, AP3D1, TADA3, SNAPC3, CHCHD6, BCDIN3D, ARPC4-TTLL3, ARPC4, TNNI2, SNRPB2, CYTH2, NOCT, NFX1, ICAM3, ERCC2, CBLN2, ABCA13, ZBTB4, POLR2A, RNASE2, RBM27, CHIC2, ARHGEF7,
TIMM21, SPRED2, SLCO4C1, MTHFSD, MAPKAPK3, FBXO15, CISH, BHLHE40, CTSG, UNC13D, LARP4, FLAD1, APEH, TOLLIP, RNF168, PPP1R18, CCNL1, SRPK2, RER1, MORN1, THOC1, RFFL, MCOLN1, PTDSS1, PSIP1,
MTERF3, MIS18A, FBXO41, SYT7, SNX10, PURB, KDM3A, LGALS2, ERCC6L2, ACOT11, YWHAG, UBE2B, SDCBP2, MLC1, FLOT1, CEP43, CDKL3, BNIP3L, SIPA1L1, ROPN1L, CHD6, CCNQ, ATL2, CHAF1A, TAOK1,
POU2F1, PKD1, MIDEAS, INO80C, RASA1, PCNX4, ZNF668, REEP6, RAB37, PCSK4, INSR, ARHGAP30, ZYG11B, RAP2A, MTCH1, DDX19B, RAD23B, C16orf54, ZNF420, STK35, ID3, POFUT3, ATG5, TUBD1, RSL1D1,
RPS6KB1, AGAP2, NDFIP2, GTSF1, FAN1, XRCC5, NDUFB1, MARCHF7, GNA13, CPSF2, CDK5RAP3, ABLIM2, IMP3, ASAH1, THAP1, RBL2, HEXIM2, FERMT3, VCF1, MTNAP1, B3GNT8, CLPB, ARID1A, ADA2, TARDBP,
CCT8, ZNF143, TMEM14B, MVB12A, GTF2A2, APBB2, PTBP1, MAF1, EID2B, STAT2, INHBC, AMACR, RAB5B, ENOSF1, ABCA7, TTLL7, RPL8, DHRS4L2, DHRS4, DCSTAMP, COQ9, CIAPIN1, SPRYD4, RBM15B, PRDM7,
MEMO1, HMGCS1, DRAP1, C11orf68, TMEM243, PTPN4, PFDN4, MANF, FLCN, TAP1, SPINK4, PSMB9, LOC388282, FAM53C, CDC25C, OSCAR, NDUFA3, NDEL1, DCAF5, COPS4, ATP2C1, SNX32, INTS9, HMBOX1, ETFA,
SEC14L1, PLEC, NPRL3, RBM17, NFE2L2, AKAP11, PACSIN2, OSBP, GALNT3, FCHO1, ARAP1, VTA1, TRMT44, SESN1, NUDT9, NOC4L, NMBR, DDX51, CEP57L1, ATP2B4, ACOX3, ZBTB14, SF3A3, S100A4, ITGAM,
GPR146, FAM227A, CBY1, WDR4, MGAT4B, IFT46, CALR3, C19orf44, BNIP1, SELPLG, PPM1A, PGD, NELFCD, NAPG, SLC38A1, PRKACA, NOL8, GEMIN7, DISP3, CENPP, ATP5F1D, GTF2IRD2B, EHMT1, NADK2, UCHL5,
TMEM161A, SYS1, RO60, KHSRP, FANCD2, EEF1A1, CLEC10A, ABHD2, ZNF140, SCFD2, CSNK1A1, ARK2N, MPND, LRRC58, CCDC150, ZNF765-ZNF761, ZNF765, RPF1, CYCS, CNR2, ANP32A, THOC3, SLAMF1, SARAF, NUDT4B,
GADD45B, ZFP14, RNF139, RASAL3, TSLIG1, PTGER4, POM121, NUMBL, MOB4, CLIC1, TNFRSF10B, PTK2, NDUFA6, ACP6, SLC25A19, SAXO1, RRAGA, WASF2, TFEB, PIK3C2B, NBN, MECR, C11orf24, ZBTB20, PTPN7
